Organism: Homo sapiens
Source: Probes & Drugs

Targets (41):
- ADRA1A (adrenoceptor alpha 1A): biochemical pActivity 5.04
- ADRA2A (adrenoceptor alpha 2A): biochemical pActivity 4.88
- ADRA2B (adrenoceptor alpha 2B): biochemical pActivity 5.16
- CHRM1 (cholinergic receptor muscarinic 1): biochemical pActivity 5.92; cellular pActivity 6.46
- CHRM2 (cholinergic receptor muscarinic 2): antagonist; biochemical pActivity 5.92; cellular pActivity 5.98
- CHRM3 (cholinergic receptor muscarinic 3): biochemical pActivity 5.75; cellular pActivity 6.52
- CHRM4 (cholinergic receptor muscarinic 4): biochemical pActivity 5.53; cellular pActivity 6.86
- CHRM5 (cholinergic receptor muscarinic 5): biochemical pActivity 6.23; cellular pActivity 6.86
- CYP1A2 (cytochrome P450 family 1 subfamily A member 2): biochemical pActivity 4.85
- CYP2D6 (cytochrome P450 family 2 subfamily D member 6 (gene/pseudogene)): biochemical pActivity 5.15
- DRD3 (dopamine receptor D3): biochemical pActivity 5.15
- FFP: biochemical pActivity 4.05
- HNMT (histamine N-methyltransferase): inhibitor
- HRH1 (histamine receptor H1): inverse agonist, antagonist; biochemical pActivity 7.9; cellular pActivity 7.7; drug target
- HRH2 (histamine receptor H2): biochemical pActivity 6.6
- HRH4 (histamine receptor H4): biochemical pActivity 4.96; cellular pActivity 4.37
- HTR2A (5-hydroxytryptamine receptor 2A): biochemical pActivity 6.06; cellular pActivity 5.89
- HTR2B (5-hydroxytryptamine receptor 2B): biochemical pActivity 6.18; cellular pActivity 5.95
- HTR2C (5-hydroxytryptamine receptor 2C): biochemical pActivity 6.08; cellular pActivity 6.15
- HTR5A (5-hydroxytryptamine receptor 5A): biochemical pActivity 5.16
- HTR6 (5-hydroxytryptamine receptor 6): biochemical pActivity 5.32
- HTT (huntingtin): biochemical pActivity 4.45
- KCNH2 (potassium voltage-gated channel subfamily H member 2): biochemical pActivity 5.18; cellular pActivity 4.57
- KDM4E (lysine demethylase 4E): biochemical pActivity 5.3
- LMNA (lamin A/C): biochemical pActivity 4.6
- MAPK1 (mitogen-activated protein kinase 1): biochemical pActivity 4.85
- NFO: biochemical pActivity 4.3
- OPRK1 (opioid receptor kappa 1): biochemical pActivity 4.92
- OPRM1 (opioid receptor mu 1): biochemical pActivity 4.94
- PMP22 (peripheral myelin protein 22): biochemical pActivity 4.07
- SCN1A (sodium voltage-gated channel alpha subunit 1): biochemical pActivity 5.22
- SCN2A (sodium voltage-gated channel alpha subunit 2): biochemical pActivity 5.22
- SCN3A (sodium voltage-gated channel alpha subunit 3): biochemical pActivity 5.22
- SCN5A (sodium voltage-gated channel alpha subunit 5): biochemical pActivity 4.39; cellular pActivity 4.39
- SLC22A1 (solute carrier family 22 member 1): cellular pActivity 4.62
- SLC22A2 (solute carrier family 22 member 2): cellular pActivity 4.5
- SLC6A2 (solute carrier family 6 member 2): biochemical pActivity 5.43; cellular pActivity 5.45
- SLC6A3 (solute carrier family 6 member 3): biochemical pActivity 5.45
- SLC6A4 (solute carrier family 6 member 4): biochemical pActivity 4.67
- THPO (thrombopoietin): biochemical pActivity 7.2
- TSHR (thyroid stimulating hormone receptor): biochemical pActivity 4.8

Compound: DIPHENHYDRAMINE
